PRAME (PRAME nuclear receptor transcriptional regulator)
Homo sapiens, TransmiR v3, ChIP-seq

Level 1: binding at a predicted promoter (12):
hsa-mir-3198-2 hsa-mir-30c-1 hsa-mir-4530 hsa-mir-30e hsa-mir-339 hsa-mir-12136 hsa-mir-640 hsa-mir-6784 hsa-mir-3909 hsa-mir-4999 hsa-mir-185 hsa-mir-4746

Level 2: binding at a promoter supported by high-throughput data (40):
hsa-mir-1273d, hsa-mir-4748, hsa-mir-6804, hsa-mir-6133, hsa-mir-1306, hsa-mir-769, hsa-mir-6878, hsa-mir-6816, hsa-mir-6785, hsa-mir-5582, hsa-mir-3115, hsa-mir-6803, hsa-mir-6786, hsa-mir-301a, hsa-mir-6802, hsa-mir-5088, hsa-mir-6762, hsa-mir-3654, hsa-mir-3162, hsa-mir-4727, hsa-mir-4479, hsa-mir-6793, hsa-mir-1236, hsa-mir-3165, hsa-mir-3651,
hsa-mir-4517, hsa-mir-7113, hsa-mir-6799, hsa-mir-638, hsa-mir-454, hsa-mir-148b, hsa-mir-4642, hsa-mir-4485, hsa-mir-4691, hsa-mir-4690, hsa-mir-6884, hsa-mir-7111, hsa-mir-3940, hsa-mir-6791, hsa-mir-3618
